Organism: Homo sapiens
Source: Harmonizome dataset GO Biological Process Annotations 2015
Set type: biological process

Genes (141):
- SPTA1 (spectrin alpha, erythrocytic 1)
- MAPK3 (mitogen-activated protein kinase 3)
- SORL1 (sortilin related receptor 1)
- DVL1 (dishevelled segment polarity protein 1)
- WFIKKN2 (WAP, follistatin/kazal, immunoglobulin, kunitz and netrin domain containing 2)
- ANXA2 (annexin A2)
- PAX7 (paired box 7)
- MAPRE3 (microtubule associated protein RP/EB family member 3)
- RAPGEF2 (Rap guanine nucleotide exchange factor 2)
- TGFBR3 (transforming growth factor beta receptor 3)
- GTPBP4 (GTP binding protein 4)
- MFNG (MFNG O-fucosylpeptide 3-beta-N-acetylglucosaminyltransferase)
- CDK5 (cyclin dependent kinase 5)
- BMP4 (bone morphogenetic protein 4)
- MEF2C (myocyte enhancer factor 2C)
- GOLGA2 (golgin A2)
- LRPAP1 (LDL receptor related protein associated protein 1)
- STK3 (serine/threonine kinase 3)
- PLCL1 (phospholipase C like 1 (inactive))
- STUB1 (STIP1 homology and U-box containing protein 1)
- LFNG (LFNG O-fucosylpeptide 3-beta-N-acetylglucosaminyltransferase)
- HDAC5 (histone deacetylase 5)
- HSP90AB1 (heat shock protein 90 alpha family class B member 1)
- VTN (vitronectin)
- BTBD1 (BTB domain containing 1)
- PEX14 (peroxisomal biogenesis factor 14)
- FKBP1A (FKBP prolyl isomerase 1A)
- TICAM1 (TIR domain containing adaptor molecule 1)
- PARK7 (Parkinsonism associated deglycase)
- SPAG8 (sperm associated antigen 8)
- PKD1 (polycystin 1, transient receptor potential channel interacting)
- NRG1 (neuregulin 1)
- ARRB1 (arrestin beta 1)
- SNAPIN (SNAP associated protein)
- TRIB3 (tribbles pseudokinase 3)
- GREM2 (gremlin 2, DAN family BMP antagonist)
- HERPUD1 (homocysteine inducible ER protein with ubiquitin like domain 1)
- ADRB3 (adrenoceptor beta 3)
- MMP9 (matrix metallopeptidase 9)
- CTNNBIP1 (catenin beta interacting protein 1)
- PCBD1 (pterin-4 alpha-carbinolamine dehydratase 1)
- ATR (ATR checkpoint kinase)
- LRRK2 (leucine rich repeat kinase 2)
- CAMK1 (calcium/calmodulin dependent protein kinase I)
- TMC8 (transmembrane channel like 8)
- HOPX (HOP homeobox)
- ANGPT1 (angiopoietin 1)
- SLPI (secretory leukocyte peptidase inhibitor)
- ADRB2 (adrenoceptor beta 2)
- EP300 (EP300 lysine acetyltransferase)
- TEX14 (testis expressed 14, intercellular bridge forming factor)
- PSEN2 (presenilin 2)
- ABL2 (ABL proto-oncogene 2, non-receptor tyrosine kinase)
- ITGB1BP1 (integrin subunit beta 1 binding protein 1)
- PSEN1 (presenilin 1)
- CTHRC1 (collagen triple helix repeat containing 1)
- CAPRIN2 (caprin family member 2)
- TIRAP (TIR domain containing adaptor protein)
- GSK3B (glycogen synthase kinase 3 beta)
- IFIT2 (interferon induced protein with tetratricopeptide repeats 2)
- CSF3 (colony stimulating factor 3)
- CAV1 (caveolin 1)
- BAK1 (BCL2 antagonist/killer 1)
- HDAC4 (histone deacetylase 4)
- DAB2IP (DAB2 interacting protein)
- NRP1 (neuropilin 1)
- ADD2 (adducin 2)
- LEF1 (lymphoid enhancer binding factor 1)
- SMARCD3 (SWI/SNF related BAF chromatin remodeling complex subunit D3)
- RUVBL2 (RuvB like AAA ATPase 2)
- SPAG9 (sperm associated antigen 9)
- CCM2L (CCM2 like scaffold protein)
- EIF2AK3 (eukaryotic translation initiation factor 2 alpha kinase 3)
- IL10 (interleukin 10)
- IFIT1 (interferon induced protein with tetratricopeptide repeats 1)
- ISL1 (ISL LIM homeobox 1)
- AIDA (axin interactor, dorsalization associated)
- SENP2 (SUMO specific peptidase 2)
- TDG (thymine DNA glycosylase)
- TRAF4 (TNF receptor associated factor 4)
- TCF7L2 (transcription factor 7 like 2)
- STK4 (serine/threonine kinase 4)
- CRBN (cereblon)
- PLCL2 (phospholipase C like 2)
- CRTAC1 (cartilage acidic protein 1)
- CCL23 (C-C motif chemokine ligand 23)
- APP (amyloid beta precursor protein)
- BAX (BCL2 associated X, apoptosis regulator)
- ADD1 (adducin 1)
- STING1 (stimulator of interferon response cGAMP interactor 1)
- CDON (cell adhesion associated, oncogene regulated)
- LDLRAP1 (low density lipoprotein receptor adaptor protein 1)
- CARM1 (coactivator associated arginine methyltransferase 1)
- PRMT8 (protein arginine methyltransferase 8)
- ARRB2 (arrestin beta 2)
- MEN1 (menin 1)
- NES (nestin)
- EPB41L5 (erythrocyte membrane protein band 4.1 like 5)
- BCL2 (BCL2 apoptosis regulator)
- PRMT7 (protein arginine methyltransferase 7)
- MITD1 (microtubule interacting and trafficking domain containing 1)
- RALB (RAS like proto-oncogene B)
- KRIT1 (KRIT1 ankyrin repeat containing)
- ITGA2 (integrin subunit alpha 2)
- NOG (noggin)
- NKX3-1 (NK3 homeobox 1)
- AURKA (aurora kinase A)
- CDC42 (cell division cycle 42)
- DAB2 (DAB adaptor protein 2)
- AURKB (aurora kinase B)
- TMBIM6 (transmembrane BAX inhibitor motif containing 6)
- HSPA5 (heat shock protein family A (Hsp70) member 5)
- PLK1 (polo like kinase 1)
- ITGA4 (integrin subunit alpha 4)
- ZFPM1 (zinc finger protein, FOG family member 1)
- WNT3A (Wnt family member 3A)
- PLK2 (polo like kinase 2)
- TGFBR1 (transforming growth factor beta receptor 1)
- TRAF2 (TNF receptor associated factor 2)
- PPARA (peroxisome proliferator activated receptor alpha)
- TLE5 (TLE family member 5, transcriptional modulator)
- MAPRE1 (microtubule associated protein RP/EB family member 1)
- APLP2 (amyloid beta precursor like protein 2)
- ADIPOQ (adiponectin, C1Q and collagen domain containing)
- PTPRF (protein tyrosine phosphatase receptor type F)
- USP33 (ubiquitin specific peptidase 33)
- KDM1A (lysine demethylase 1A)
- BAMBI (BMP and activin membrane bound inhibitor)
- EPB41 (erythrocyte membrane protein band 4.1)
- AKTIP (AKT interacting protein)
- MAPK8 (mitogen-activated protein kinase 8)
- ADAM15 (ADAM metallopeptidase domain 15)
- WFIKKN1 (WAP, follistatin/kazal, immunoglobulin, kunitz and netrin domain containing 1)
- RAN (RAN, member RAS oncogene family)
- PLXND1 (plexin D1)
- PRKCD (protein kinase C delta)
- SRC (SRC proto-oncogene, non-receptor tyrosine kinase)
- PRKACA (protein kinase cAMP-activated catalytic subunit alpha)
- GCG (glucagon)
- HIPK2 (homeodomain interacting protein kinase 2)
- RFNG (RFNG O-fucosylpeptide 3-beta-N-acetylglucosaminyltransferase)

Gene list: regulation of protein binding
Any process that modulates the frequency, rate or extent of protein binding. (Gene Ontology, GO_0043393)
Link: http://amigo.geneontology.org/amigo/term/GO:0043393
